# detection of yeast (GO:0001879)

Organism: Mus musculus
Source: miEAA, GO Annotations indirect mature

microRNAs (16):
- mmu-miR-1188-5p
- mmu-miR-466m-5p
- mmu-miR-466d-5p
- mmu-miR-466i-3p
- mmu-miR-329-3p
- mmu-miR-698-3p
- mmu-miR-342-3p
- mmu-miR-466h-5p
- mmu-miR-466l-5p
- mmu-miR-323-5p
- mmu-miR-466n-5p
- mmu-miR-466i-5p
- mmu-miR-362-3p
- mmu-miR-669m-5p
- mmu-miR-466j
- mmu-miR-466k
